# MP:0005253 abnormal eye physiology

Organism: Mus musculus
Source: Enrichr library MGI Mammalian Phenotype 2017
Set type: genes associated with a phenotype

Genes (59):
Cabp4 Ntn4 Rgs9 Btd Clcn3 Rgs9bp Sort1 Rbp1 Lca5 Sema4a Hoxb2 Cngb3 Gnat1 Pdc Rgr Kcnj10 Myh9 Alms1 Gja8 Ngfr Best1 Trpc7 Rcvrn Gucy1a1 Trpm1
Crygc Mfsd2a Abca4 Icam1 Lbr Trpc6 Muc5ac Lamb2 Gucy2d Mitf Map3k1 Clcn2 Tyr Maged1 Cacna1f Prss56 Nxnl1 Grm6 Egflam Col4a5 Rorb Rp1 Rpe65 Cstb Nrtn
Rlbp1 Glrx2 Trpc3 Rpgr Mip Rdh12 Itgb2 Nos3 Glra3
